Citrus unshiu: curated Gene Ontology annotations
Source: UniProt-GOA
Evidence codes: EXP inferred from experiment; IDA direct assay; ISS sequence or structural similarity

chromosome (cellular component, GO:0005694)
- TSK (Protein TONSOKU): located in, ISS

2-hydroxyflavanone C-glucosyltransferase activity (molecular function, GO:0120514)
- UGT708G2 (UDP-glycosyltransferase 708G2): enables, EXP PMID:28370711

UDP-glucosyltransferase activity (molecular function, GO:0035251)
- UGT708G2: enables, IDA PMID:28370711

histone binding (molecular function, GO:0042393)
- TSK: enables, IDA PMID:35298257
